# Phase I biotransformations non P450

Organism: Homo sapiens
Source: Harmonizome dataset WikiPathways Pathways 2024
Set type: pathway
Association: protein-pathway associations from curated pathways
Measurement: association by literature curation

Genes (8):
- CES1 (carboxylesterase 1)
- CES2 (carboxylesterase 2)
- CES5A (carboxylesterase 5A)
- ESD (esterase D)
- LIPA (lipase A, lysosomal acid type)
- PON1 (paraoxonase 1)
- PON2 (paraoxonase 2)
- PON3 (paraoxonase 3)

Link: https://www.wikipathways.org/pathways/WP136.html
